# PMC9388621-41598 2022 17111 MOESM1 ESM.xlsx-DOWN M4-symbol

Organism: Homo sapiens
Source: Enrichr library Rummagene signatures
Set type: gene sets mined from supplementary tables of open-access papers
Resource: https://rummagene.com/

Labelled down (1313):
AADACL3, AASS, ABAT, ABCA1, ABCA5, ABCA6, ABCG2, ABHD1, ABHD10, ABHD5, ABR, ABTB1, ACAD10, ACAD11, ACAD8, ACAD9, ACAT1, ACE2, ACER3, ACKR4, ACOT1, ACOT2, ACOT7, ACOX2, ACSBG1,
ACSL1, ACSL3, ACSM1, ACSS1, ACSS2, ACSS3, ACTA2, ACTG2, ACVR2B, ACY1, ACYP2, ADAMTS19, ADAMTSL3, ADAMTSL4, ADAT2, ADCY2, ADD3, ADGRA3, ADGRD1, ADGRG1, ADGRG6, ADHFE1, ADIG, ADIPOR2, ADORA1,
ADSS1, AFF1, AGK, AGMO, AGTR1, AK4, AK4P3, AKAP12, AKAP7, AKAP8L, AKR1C1, AKR1C2, AKR1C3, AKR1C4, AKR7A2, AKR7A3, AKR7L, ALCAM, ALDH1A1, ALDH1L2, ALDH2, ALDH3A2, ALDH5A1, ALMS1, ALOX5,
ALOX5AP, AMACR, AMIGO2, AMOT, ANGPT2, ANGPT4, ANGPTL1, ANGPTL4, ANKH, ANKRD27, ANKS1A, ANO3, ANTXR2, AOC3, AOX1, AP4M1, APLP1, APOA1, APOD, APOE, AQP9, ARHGAP10, ARHGAP24, ARHGAP6, ARHGEF19,
ARHGEF25, ARHGEF28, ARL13B, ARL6, ARL6IP5, ARMC12, ARMCX3, ARRDC3, ARSB, ARSK, AS3MT, ASAH1, ASCC1, ASPH, ATF3, ATG14, ATP11C, ATP13A4, ATP13A5, ATP1A2, ATP6V1B1, AXDND1, AZIN2, B3GALT2, B3GALT4,
B4GALT3, B4GALT6, BAMBI, BBOX1, BBS2, BCAS1, BCAT2, BCL6, BCL7A, BEND5, BEX1, BEX2, BHLHE41, BLTP2, BMAL1, BMP4, BMX, BOC, BRD3, BRI3BP, BTC, BUD13, C1D, C1QTNF7, C1R,
C2, C2CD2, C3, C4A, C4B, C4BPA, C4B_2, C6, C7, CA4, CA5B, CALB1, CALCA, CALCOCO2, CALHM4, CAMTA1, CAT, CATSPERG, CAV1, CAVIN1, CAVIN4, CBLN2, CBX6, CBY1, CCDC14,
CCDC191, CCDC3, CCDC30, CCDC57, CCDC85A, CCDC9B, CCL26, CCN3, CCN5, CCND3, CCSER1, CD200, CD300LG, CD302, CD34, CD36, CD55, CD99L2, CDCA7L, CDH4, CDK18, CDK3, CDKL2, CDR2, CEACAM1,
CEACAM5, CEACAM6, CEACAM7, CEP112, CEP126, CEP70, CEP85L, CERS2, CERS4, CERS5, CES3, CES4A, CFH, CGN, CGNL1, CHD1L, CHD6, CHODL, CHPT1, CHRDL1, CHST1, CHST14, CIART, CIDEA, CIRSR,
CITED2, CLDN10, CLDN11, CLDN3, CLDN5, CLDN8, CLEC3B, CLK1, CLMN, CLMP, CLSTN3, CLU, CLYBL, CMBL, CMTM7, CMYA5, CNN1, CNTFR, COCH, COG1, COL11A1, COL16A1, COL6A1, COL6A2, COLEC12,
COMT, COP1, COQ8A, CPA4, CPE, CPEB1, CPEB3, CPED1, CPNE8, CPVL, CPZ, CR2, CRACD, CRAT, CREB5, CREBRF, CREG1, CRIM1, CRISP3, CRISPLD1, CRISPLD2, CRNN, CROT, CRPPA, CRTAC1,
CSF1, CSNK2A2, CSPG4, CSPP1, CST6, CTDSPL2, CTSH, CTTNBP2, CXCL12, CXCR4, CYB5R3, CYFIP2, CYP11A1, CYP17A1, CYP1A1, CYP26B1, CYP27A1, CYP2B6, CYP2R1, CYP4V2, CYP8B1, CYRIA, CYSTM1, CYYR1, DACH1,
DAPL1, DBP, DCN, DDAH1, DDAH2, DDHD1, DDHD2, DECR1, DEPP1, DES, DGAT2L6, DGKE, DHRS3, DHRS7B, DIPK1B, DKK1, DKK3, DLC1, DMTF1, DNAI7, DNAJC12, DNAJC18, DNAJC6, DNM1, DOK5,
DPYSL2, DSG2, DST, DTWD1, DTX2, DYNC1I1, DYNLRB2, DYRK1B, DZANK1, DZIP1L, E2F6, EBF2, ECH1, ECHDC1, ECHDC2, ECHS1, ECI2, ECM2, ECRG4, EDN1, EFCAB7, EFHB, EFHC1, EFHD1, EFNA2,
EFNA4, EFNA5, EHHADH, ELF5, ELMO1, ELMO2, ELOVL3, EMB, EMC9, ENKD1, ENO3, ENOX1, ENPP1, ENPP3, ENPP4, ENTPD1, ENTREP1, EPB41L2, EPB41L3, EPB41L4B, EPCAM, EPHB1, EPHX2, EPS8L3, ERMP1,
ETFRF1, ETNPPL, ETV5, EVC2, EYA1, EZH1, F3, FA2H, FAAH, FABP9, FAIM, FAM107B, FAM13A, FAM13C, FAM167A, FAM171A1, FAM181B, FAM228B, FAM234A, FAM234B, FAP, FAR2, FASN, FAT4, FBLN1,
FBLN7, FBP1, FBP2, FBXO44, FBXO7, FBXW5, FCGRT, FCHO1, FDX1, FERMT2, FGF10, FGF13, FGF18, FGF2, FGF21, FGF22, FGF7, FGFBP1, FGL1, FGL2, FHL1, FHOD3, FIBIN, FILIP1, FITM1,
FITM2, FKBP14, FKBP15, FKBP5, FLNC, FMN1, FMO2, FMO3, FMO5, FRY, FSD1L, FST, FXYD1, FYB2, GABARAPL1, GABARAPL3, GABBR1, GABRP, GADD45G, GAL3ST1, GALNT15, GAS6, GATA2, GATA3, GATM,
GCC2, GCDH, GCNT1, GCNT4, GDAP1, GFPT2, GFRA1, GGACT, GHR, GJB1, GJB3, GJB4, GK5, GLI3, GLT8D2, GLUL, GNAL, GNB4, GNE, GNG4, GNPTAB, GOLGA7B, GPAM, GPC4, GPD1,
GPD1L, GPLD1, GPNMB, GPR146, GPR153, GPR155, GPR173, GPRC5D, GPRIN2, GRB14, GRIA3, GSN, GSPT2, GSTT1, GSTT2, GSTT2B, GUCY1A1, HACD2, HACD3, HACL2, HADH, HAL, HAND2, HAPLN3, HDAC11,
HEPHL1, HES2, HEXA, HNMT, HOXA4, HOXA5, HOXA6, HOXA7, HOXA9, HOXB3, HOXC8, HPGD, HSD17B10, HSD17B11, HSD17B12, HSD17B13, HSD3B1, HSD3B2, HSPA1L, HSPB2, HSPB6, HSPB7, ICE2, ID2, ID4,
IFFO1, IFI30, IFT122, IFT52, IFT57, IFT81, IGFBP1, IGIP, IL11RA, IL1R2, IL20RA, IL34, IL38, IL6ST, IL7R, INHBB, INIP, IP6K2, IQCB1, IQCE, IQCK, IQGAP2, IQSEC1, IRAG1, IRAK1BP1,
IRAK2, IRF2, IRX1, IRX2, IRX4, IRX6, ISLR, ISM1, ISOC1, ITGA7, ITGB3, ITGB3BP, ITIH5, ITPKB, ITPR1, IVD, IZUMO4, JADE2, JAKMIP3, JCHAIN, JDP2, JMJD7-PLA2G4B, JPH1, JPH4, KANK2,
KCNJ8, KCNMA1, KCNMB1, KCNMB4, KCTD13, KCTD18, KCTD6, KDSR, KHK, KIF27, KIT, KLF11, KLF15, KLHL22, KLHL23, KLHL24, KLHL26, KLHL29, KMT2C, KRT15, KRT18, KRT19, KRT25, KRT26, KRT27,
KRT28, KRT32, KRT33A, KRT35, KRT40, KRT7, KRT72, KRT74, KRT75, KRT79, KRT8, KRT81, KRT82, KRT85, KRT86, KRTAP1-1, KRTAP1-3, KRTAP1-4, KRTAP1-5, KRTAP11-1, KRTAP12-2, KRTAP12-3, KRTAP3-1, KRTAP3-3, KRTAP9-2,
KRTAP9-3, KRTAP9-4, KRTAP9-6, KRTAP9-7, KRTAP9-8, KRTAP9-9, L3HYPDH, LAMA2, LAMB2, LAPTM4B, LARGE2, LCAT, LCN2, LDAH, LDOC1, LFNG, LGALS4, LGI1, LGR4, LHFPL5, LHX2, LIFR, LIN7B, LIPK, LIPM,
LIX1, LMBRD2, LMO1, LMO2, LMOD1, LNPEP, LONRF1, LOX, LPAR2, LPIN2, LRAT, LRATD2, LRIG3, LRP11, LRP5, LRRC17, LRRC49, LRRN2, LRRN4CL, LTBP2, LTC4S, LTF, LVRN, LY6G6D, LY75,
LY75-CD302, LYSMD2, LZTS2, MACROH2A2, MALT1, MAN1A1, MAOA, MAP1B, MAP3K13, MAP3K14, MARVELD1, MARVELD2, MARVELD3, MAT1A, MBOAT1, MBOAT2, MBOAT7, MBP, MCCC1, MCEE, MCF2L, MCFD2, MCRIP2, MCTP1, MEDAG,
MEGF9, MEOX2, MERTK, METTL27, MEX3B, MFAP4, MFAP5, MGA, MGAT4A, MGLL, MGST1, MGST2, MIA, MICU3, MITF, MLEC, MLF1, MLLT3, MLPH, MMP7, MMRN1, MMUT, MOB3B, MOGAT2, MOSPD1,
MOSPD2, MOXD1, MPIG6B, MPZ, MS4A8, MSANTD2, MST1, MST1L, MSX1, MT1X, MT2A, MT4, MTERF3, MTHFR, MTMR11, MTUS1, MUC15, MUSTN1, MYB, MYCN, MYH11, MYLIP, MYLK, MYOC, MYOM1,
MYOZ1, MZF1, NAA16, NAALADL2, NAB2, NADK2, NAMPT, NAP1L5, NBEA, NDN, NDNF, NDRG4, NECAB3, NEDD4L, NEDD9, NEIL1, NEK6, NEK7, NEUROD2, NEXN, NFATC1, NFE2L3, NFIA, NFIB, NFIX,
NGEF, NGFR, NIBAN1, NINJ1, NKAPL, NKIRAS1, NME4, NNAT, NOSTRIN, NOVA1, NOXA1, NPAT, NPDC1, NPNT, NPR1, NPR3, NPTXR, NPY5R, NR1D1, NR1H3, NR2F2, NR3C1, NR5A2, NRGN, NRIP3,
NTRK2, NTRK3, NUDT12, NUPR1, NUPR2, NXPE3, ODAD4, OLFML1, ORMDL3, OS9, OSR1, OSR2, OTOP1, OTOR, OTX1, P3H1, PADI3, PAIP2B, PAK3, PALD1, PARD3B, PARM1, PATZ1, PCBD1, PCBP4,
PCCA, PCCB, PCDH18, PCDH7, PCDHAC2, PCID2, PCK2, PCNX4, PCOLCE2, PDCD7, PDE1A, PDE4A, PDE4DIP, PDE5A, PDE6D, PDGFB, PDGFRA, PDGFRL, PDK2, PDK3, PDK4, PDLIM3, PDLIM4, PDZD2, PDZK1,
PDZK1P1, PDZRN3, PECAM1, PEG3, PENK, PER1, PEX10, PEX16, PEX26, PFN2, PGAP4, PGM5, PGRMC1, PHACTR1, PHF1, PHGR1, PHLDB1, PHYHD1, PHYHIP, PI16, PIERCE2, PIGL, PIGR, PIGS, PIGZ,
PIK3C2G, PIK3IP1, PIK3R1, PIM2, PIR, PKD2, PKIB, PKN1, PLA2G2F, PLA2G4B, PLA2G6, PLA2G7, PLA2R1, PLAC9, PLBD1, PLCB1, PLCB4, PLCE1, PLCXD3, PLEKHF1, PLIN2, PLN, PLP1, PLPP3, PLPP4,
PLPP6, PLSCR4, PLTP, PLXDC2, PMM1, PMP22, PNLDC1, PODN, POGZ, POLR3GL, PON3, POPDC3, POR, POSTN, PPARG, PPARGC1A, PPIL4, PPM1D, PPP1R14A, PPP1R1B, PPP1R36, PRDM8, PRELP, PRG4, PRKAB1,
PRKAR1B, PRKCA, PRLR, PROCA1, PRODH, PROS1, PRPF40B, PRPSAP1, PRR15L, PRRG2, PSAPL1, PSG1, PSG3, PSG4, PSG6, PSG7, PSG8, PSG9, PSMB10, PSPH, PTCH1, PTCH2, PTER, PTGDR, PTGDS,
PTGER4, PTGIS, PTGR2, PTH1R, PTN, PTPDC1, PTPN18, PTPRD, PTPRU, PXMP4, PYGB, QPCTL, RAB15, RAB27A, RAB30, RAB3IL1, RADIL, RALGPS1, RAMP1, RASA3, RASD1, RASEF, RASL11B, RASSF9, RBAK,
RBL2, RBM24, RBM38, RBM47, RBMS2, RBP4, RBPMS, RBPMS2, RCSD1, RDH16, RECK, REEP5, REM1, REPIN1, RETREG1, REV1, REV3L, RFTN2, RGCC, RGS1, RHBDD1, RHBDD2, RHOBTB2, RHOBTB3, RHPN2,
RHPN2P1, RIC3, RIC8B, RILP, RIN2, RINL, RMDN3, RNASE4, RNF128, RNF130, RNF150, RNF157, RNF34, ROBO2, ROGDI, RORA, RORC, RPRD1A, RPRD2, RPS6KA5, RRAD, RRAGB, RTL5, RTTN, RUFY3,
RUNX1T1, RUNX2, RXRA, RXRG, RYR2, S100A13, S100A3, S100A4, S1PR1, S1PR3, SALL2, SASH1, SATB1, SCARA5, SCARB1, SCGB2A1, SCGB2A2, SCN4B, SCRN3, SCUBE2, SDC3, SDHD, SEC14L4, SECISBP2L, SELENOP,
SENP7, SEPTIN6, SERPINA1, SERPINB10, SERPINB7, SERPINE2, SERPING1, SESN1, SETMAR, SFMBT1, SFMBT2, SGK2, SGPL1, SGPP1, SH3BGR, SHISA2, SHMT1, SHROOM1, SIPA1L1, SIRT1, SIRT3, SKAP2, SLC10A5, SLC12A7, SLC15A1,
SLC16A11, SLC16A7, SLC19A3, SLC1A3, SLC22A17, SLC22A5, SLC25A20, SLC25A22, SLC25A23, SLC25A29, SLC25A33, SLC25A34, SLC25A38, SLC26A7, SLC27A4, SLC29A1, SLC2A4, SLC30A3, SLC34A2, SLC35A1, SLC35D3, SLC35F3, SLC35G1, SLC37A2, SLC39A2,
SLC39A8, SLC40A1, SLC43A1, SLC46A1, SLC60A1, SLC6A15, SLC6A4, SLC7A8, SLC9A2, SLCO2B1, SLCO3A1, SMARCD1, SMARCD2, SMARCD3, SMIM5, SMOC1, SMPD1, SMPDL3A, SNAPC4, SNX9, SOAT1, SOD3, SORBS2, SORBS3, SOX17,
SOX4, SOX5, SP140, SP140L, SPARCL1, SPATA7, SPEF2, SPOCK2, SPOPL, SPP1, SPR, SPRY1, SPRY2, SPSB2, SPTBN1, SRCIN1, SRD5A3, SREBF1, SRGAP3, SRM, SSPN, ST3GAL5, ST7L, ST8SIA1, STARD5,
STAT5A, STON1, STON1-GTF2A1L, SULT1C3, SULT1C4, SULT4A1, SUN2, SYBU, SYNE1, SYNE2, SYNE3, SYNPO2, SYT1, SYT11, SYTL4, TAB2, TACC1, TAF1A, TAGLN, TANC1, TBC1D24, TBCEL, TBXA2R, TCAF1, TCAIM,
TCEA2, TCF12, TCF7L2, TCHHL1, TDO2, TENM4, TET1, TEX264, TFAP2B, TGFB1I1, TGFBR3, THBS3, THEM5, THRA, THRSP, TIMP2, TIPE1, TJAP1, TLCD1, TLCD5, TLN2, TLR4, TLR5, TM7SF3, TMBIM6,
TMCC3, TMEM102, TMEM107, TMEM109, TMEM132A, TMEM150A, TMEM175, TMEM200B, TMEM220, TMEM260, TMEM267, TMEM268, TMEM43, TMEM45A, TMOD2, TMTC1, TNFSF10, TNS1, TPD52L1, TPM2, TPP2, TPPP, TRIM14, TRIM2, TRIM36,
TRIM47, TRIM65, TRMT10C, TSACC, TSC22D3, TSEN2, TSHZ1, TSKU, TSPAN13, TSPAN4, TTC28, TTC39B, TTC7A, TTLL10, TTLL4, TUBA8, TWIST1, TWNK, TXNIP, UBE2L6, UCHL1, UGT1A1, UNC13D, UNC93B1, UPK3B,
URAD, USP2, USP20, USP28, USP46, UST, UTRN, VAMP1, VCAN, VEGFD, VIPR1, VIPR2, VPS26C, VPS37D, VPS9D1, VRK3, VTCN1, VWF, WASF3, WDR59, WFDC2, WIF1, WLS, WNT7B, WTIP,
XPC, XRCC4, YIF1B, ZBTB16, ZBTB20, ZBTB41, ZC3H6, ZC3H7B, ZDHHC1, ZDHHC14, ZDHHC8, ZDHHC9, ZEB2, ZFP36L2, ZMIZ2, ZMYM3, ZMYM4, ZNF184, ZNF202, ZNF22, ZNF235, ZNF263, ZNF318, ZNF32, ZNF329,
ZNF362, ZNF395, ZNF438, ZNF451, ZNF48, ZNF608, ZNF609, ZNF667, ZNF771, ZNF784, ZNF8, ZNF853, ZPBP

Study: PMC9388621
